Organism: Homo sapiens
Source: DisGeNET, all sources
Class: Disease or Syndrome

Score 0.1 to 0.3 (2):
- PTH (parathyroid hormone)
- FGF23 (fibroblast growth factor 23)

Score below 0.1, mostly text-mined (24):
KL, SOST, ALB, ACP3, CASR, CREBBP, DMP1, EIF4E, ESR1, IL1A, IL1B, MGP, NT5E, OPN1LW, SATB1, STC1, ADAM17, VDR, ERAL1, PAG1, PCBP4, VKORC1, MIR223, MIR3680-1

Disease: Chronic kidney disease mineral and bone disorder
UMLS: C4076240
